Gene list: TG(20:1(11Z)/20:4(8Z,11Z,14Z,17Z)/20:3(5Z,8Z,11Z))
Species: Homo sapiens
Database: Harmonizome dataset HMDB Metabolites of Enzymes
Link: http://www.hmdb.ca/metabolites/HMDB50776
Set type: metabolite
Association: protein-metabolite associations by manual literature curation
Measurement: association by literature curation

Genes (34):
- MOGAT2 (monoacylglycerol O-acyltransferase 2)
- APOA1 (apolipoprotein A1)
- CPT1B (carnitine palmitoyltransferase 1B)
- PNPLA4 (patatin like domain 4, phospholipase and triacylglycerol lipase)
- PNLIP (pancreatic lipase)
- LIPC (lipase C, hepatic type)
- SLC27A1 (solute carrier family 27 member 1)
- APOA4 (apolipoprotein A4)
- APOC3 (apolipoprotein C3)
- MOGAT3 (monoacylglycerol O-acyltransferase 3)
- P4HB (prolyl 4-hydroxylase subunit beta)
- PLB1 (phospholipase B1)
- APOA5 (apolipoprotein A5)
- CEL (carboxyl ester lipase)
- APOB (apolipoprotein B)
- DGAT1 (diacylglycerol O-acyltransferase 1)
- LIPA (lipase A, lysosomal acid type)
- CES1 (carboxylesterase 1)
- CD36 (CD36 molecule (CD36 blood group))
- MGLL (monoglyceride lipase)
- PNPLA3 (patatin like domain 3, 1-acylglycerol-3-phosphate O-acyltransferase)
- LIPE (lipase E, hormone sensitive type)
- DGAT2 (diacylglycerol O-acyltransferase 2)
- MOGAT1 (monoacylglycerol O-acyltransferase 1)
- PNLIPRP1 (pancreatic lipase related protein 1)
- APOE (apolipoprotein E)
- PNLIPRP2 (pancreatic lipase related protein 2 (gene/pseudogene))
- MTTP (microsomal triglyceride transfer protein)
- CPT2 (carnitine palmitoyltransferase 2)
- LIPF (lipase F, gastric type)
- LIPG (lipase G, endothelial type)
- CPT1A (carnitine palmitoyltransferase 1A)
- LPL (lipoprotein lipase)
- CETP (cholesteryl ester transfer protein)
